Gene set: zona incerta, left
Species: Homo sapiens
Database: Harmonizome dataset Allen Brain Atlas Adult Human Brain Tissue Gene Expression Profiles
Set type: tissue
Association: gene-tissue associations by differential expression of gene across tissues
Measurement: gene expression by microarray

High expression (1155):
TULP4, ARRDC2, ADGRE5, JAM3, KLRC3, NHLRC3, MATN1-AS1, LOC646890, HHATL, PAIP2B, UAP1L1, FTH1P20, USP30, CRYL1, LOC642441, HK2, KLHL4, DBNDD2, BTBD16, GAMT, CLDND1, FUT8, SH3PXD2A, CDH26, PSG11,
PPIF, PLAAT3, NEK3, FAM221A, GCA, PTP4A2, ANGPTL4, TMEM235, C1QTNF6, ATOH8, MS4A15, FLJ21408, ZBED3, CNN2, ZNF24, CRYAB, TGFB3, EFNA1, MBP, ADIPOR2, SLC11A2, SHTN1, RBP7, FTHL17, GPIHBP1,
DOHH, CTNNA3, SCAMP2, LOC100131170, MID1IP1, SEMA3B, CTSV, TAPT1-AS1, TALDO1, SYNGR2, CCNB3, ASPRV1, RHBDL2, BORCS5, SNHG32, DIP2B, CREB5, PDE11A, POC1B, GANC, KIF11, BKGD, RPSA, MAL, ERBIN,
MOBP, RNH1, DMRTC2, CLN8, ACTL6A, PDE6B, MTURN, KIAA1755, INTS13, CPM, MITD1, SOX10, CYB5R2, ANP32BP1, TXNIP, SLC35D2, PMP22, TTC7A, HAUS6, LACC1, CFAP144P1, MAT2A, PXK, RBPJ, RFC1,
CCP110, ZCCHC24, OPALIN, PNPT1, SLF2, CBFB, TYMSOS, SGMS1, CPQ, ADA, ANP32B, JAKMIP3, RPLP2, NUDCD2, LRRCC1, GPRC5B, SLC31A2, CCDC88A, LRP2, LBR, SH3GL3, TTLL7, ALAD, MYO6, ATG4C,
ASPA, LOC441454, HHIP, HIF3A, KIF6, DYNC1LI2, POMGNT1, COL9A3, EFHD1, PKD1L2, CMTM5, COL4A5, TRAPPC10, SETD9, LRRC1, LINC00320, PIGM, CPOX, GPR37, PAQR6, PPP2R3A, TMEM256, RHNO1, ADAMTS1, MGME1,
BACE1, H2AC6, SHC4, RHOU, LOC100270746, CHST6, CTNNA1, CTSL, CD9, MAP4K4, SWI5, ZNF705D, SEMA4D, SCD, LITAF, FAM228B, CD22, PRRG1, GLIPR2, LZTS2, P2RX7, TP53INP2, ZDHHC9, PLEKHG4, ABHD17B,
FBXO7, DAPK2, LOC100272217, VRK2, PRKCQ-AS1, SLC9B1, ANKRD13A, FAXDC2, RNF130, TAX1BP3, CDK19, TRAF1, BOLA2, LPAR1, KCNJ2, MCM7, CBR1, SNX30, FXYD4, MYO9B, ERLN, KCTD18, CNPY2, TJAP1, C12orf76,
MTMR10, TRAK2, PLPP2, FIRRE, ZEB2, RPL19, USP40, GLDN, RNASE1, KLHL32, PMCH, CA5B, CDC14B, LOC645195, TMTC2, ITGA2, DEPDC7, SEPTIN7, UFL1, TCFL5, EFS, ZNF705A, PHLDB1, ANKIB1, CKS1BP6,
PDK4, HSPA2, CHMP4A, GOLGA7, MYOT, SDS, B3GNT9, LGALS2, GPBP1L1, LINC01554, TMEM87A, SAP30, SLCO1A2, STAG3, ELF4, CCNE2, STMN4, PAQR4, IPO13, NFYB, SNORC, YBEY, MRPL51, NINJ2, ZBED11,
RIMOC1, QKI, DSEL, WNK1, GALNT6, GINS4, PRR18, WSB1, RBPJP6, MAP4K5, FTH1, PHLPP1, C9orf85, MIF4GD, TMC7, RGCC, KIF1C, TMEM165, MIS12, APOM, CNP, CCDC167, DICER1, TBC1D15, TNFAIP6,
LIPA, RDX, PARP4, JPX, DENND5A, PIGT, KIF13B, SPAG9, LOC728533, NADSYN1, TP53INP1, TMEM63A, TUT7, LINC03122, HSD17B3, ENDOD1, PPFIBP2, SFT2D1, CDH19, CERS2, HOMEZ, GNAI1, ANG, TESK2, C21orf91,
LAMP2, DOCK10, PDE1C, WASF2, PLGRKT, TIMMDC1, SEPTIN4, FIS1, MOSPD2, TMEM98, PLEKHG3, GAB2, MEGF10, IFIT2, LIMD1, PSEN1, H2AC19, STXBP3, TDRD7, LRIG3, C19orf18, SMARCC1, SPOCK3, STX16, SH3TC2,
ERBB3, RPS12, PDE8A, PLLP, NME8, HDAC2, NCBP3, SNX29, TRAF4, WDR45B, ABCA6, CARNS1, FMO4, RPS28, LDB3, RNF125, KIAA2013, KIF19, CLDN11, ZNF185, SEMA6A, IWS1, SRD5A3, FAM95C, KNOP1,
NUDT16, APLP1, TRIM2, FAM107B, C1orf198, BRCA1, FTL, ACTMAP, ACKR2, PIEZO2, RPL23AP82, PI16, GRM3, FAM177A1, TSPAN15, PSTPIP1, TRIM59, SCAMP1-AS1, PAAF1, PKP4, E2F6, ADSS1, RNF5P1, ARHGAP22, DYNC1I2,
SIPA1, PFDN2, TTC27, OR1D5, SST, ZZZ3, PIP4K2A, FRYL, AGPAT4, CA2, OMG, TSEN15, IP6K3, ADAMTS4, NPC1, MAGT1, GPR62, CD82, SLC25A21-AS1, TSC22D4, BLID, TTC32, SGK1, TENT2, AP3B1,
VAMP3, RGL3, RAPGEF3, EEPD1, SYNE3, AHSA2P, TFEB, CTTNBP2, PPP1R14A, GEMIN8, FOXO4, ZFYVE16, SLC24A1, SNX6, LINC00174, RPS16, SGK2, FOLH1, LIMCH1, NEMP2, TMEM64, GAD2, HPN, CHADL, RASAL3,
PLP1, POLR2G, CNTN2, CERCAM, PTGDS, IKZF2, CCDC15, SLC25A35, CXorf38, POGK, MOCS1, COL16A1, SNHG5, EFCAB14, SLC13A3, CYP7B1, SNAP23, ACAD11, SNX29P2, CA14, SMIM15, AZGP1, G6PC1, ELF1, NDRG1,
VEZF1, NENF, ABCA2, AMER2, MAP3K11, MAP7, DICER1-AS1, KCNH8, AMPD3, TMEM144, MPDZ, DNM2, PAOX, HIP1R, PCLAF, TYMS, FGFBP2, MYO1E, SCYL3, C1orf122, TMEM229A, A1BG, SFR1, EIF1, TSGA10,
ST3GAL4, SMIM7, AAMDC, CERS4, PHLDA3, LOC100131564, S1PR5, TF, ARAP1, ITGB7, NUDT13, CPB1, HVCN1, PLIN3, AIF1L, TMBIM4, CEP97, APBB1IP, ATP10B, EP400P1, HIP1, REEP3, TP53TG5, SLAIN1, MINDY1,
HEPH, CHST3, SYVN1, FOLH1B, TARS3, KIF5B, CYTIP, PTMA, ANAPC5, GUSBP11, GREM1, USH1C, TCL1B, LMNA, KIF16B, COL9A2, LACTB2, SERINC5, RPS14, GNLY, CCN5, PCSK6, AK2, CORO1B, ALG5,
CARF, LMTK1, ABCA8, PYROXD2, FYCO1, DMRT2, PACSIN3, TBC1D12, ENPP4, RTKN, SLC44A1, DPYD, PLOD3, NPCDR1, TST, TMC8, SERPINA3, ZNF708, ERMN, MDM4, CDK6, SGK3, NASP, EMG1, XPC,
OMA1, RCBTB1, TMEM139, KRTAP10-5, SLC9A9, FAM149B1, CALCOCO2, SILC1, CARD14, CHRAC1, GCLC, FRMD4B, PREX1, COMT, TRAF3IP3, CC2D1B, CAT, DDR1, ARHGEF1, MTF1, LRMDA, ANO4, DHRSX, MICALL1, NME9,
OLIG1, POPDC1, GJB1, RAB7B, RAD51B, LIPE, RPN1, DERA, BEST1, TP53TG1, DORIP1, SEC11A, PLEKHB1, TWF1, NPC2, EVI2B, LAMTOR4, SUN2, SLC9B1P1, BOLA1, S100A13, CATSPERT, NDE1, HSPA1A, MAG,
HMGB2, CYP27A1, PLPPR1, MSH6, CPA3, HMSD, APIP, TRAPPC6A, SREBF1, NKX6-2, PHGDH, S100B, SEPTIN2, PTGR2, ADAM28, SFTPC, ADGRE2, PIK3C2B, RFFL, MAN2A1, CNTNAP4, SPG11, GALNT15, HCFC2, PLEKHH1,
THEMIS2, CLCA4, MOG, SYNJ2, CHKA, JPT2, TMEM258, CAPN3, PDCL, KDR, ACER2, THBS2, RRBP1, ODAPH, GOLGA1, RAB9BP1, ANXA4, ARHGAP21, ZNF326, ACSL1, GSTZ1, APOD, PCCB, MVP, AKAP19,
SCCPDH, ADORA3, CDK5RAP2, TMEM42, TRIM56, ITGAM, CCDC17, BBX, EIF5B, RNF141, MRAP, APBB2, RAP1A, CTSL3P, UBA52, IFNA16, BNIP3L, GMFG, ENOSF1, POU2AF1, SF3B6, C1GALT1, PLAT, DOCK1, FAM225B,
CYTH1, ZNHIT6, TMC6, SH3D19, RASA3, LOC645752, AQP6, PRKCQ, RHBDD1, LAT2, ZNF571, CACNA2D4, SLCO3A1, MAN2B1, C18orf54, RAB33A, LOC254028, TLL2, GAB1, GALK2, CRTC3, AMOTL2, LOC440181, TMEM38B, RHOG,
PRR5L, FAAH, FGF14-AS2, DOCK8, NCKAP5, ATF3, ENPP6, PHACTR3, EVI2A, TTYH2, TMEM140, MRPL48, TMEM125, AGPAT4-IT1, ARL13B, POLR2M, RNASE6, ARHGAP23, TMEM41B, LGR5, PSRC1, PGAP2, GOLGA8IP, IFNGR1, CFTR,
BTBD8, KAT2B, SEPSECS, HSD17B4, KTN1, CDC42EP1, GNPTG, CAPN13, FOXN2, AGA, ITCH, SLC48A1, TRIP4, RPL28, TMEM219, RPL37, CEP104, FRK, DTD2, SMA4, TMTC4, RNASEH2C, MYO1F, PATZ1, EDIL3,
DYNLT1, MKRN3, FA2H, GUSBP2, SLC22A15, DNAJB6, LTN1, TJP2, FAM3A, MAP4, PRDX4, PIGV, HARBI1, PACS2, LOC729915, SHROOM4, SLC5A11, RASSF2, MSH5, SEC61A2, NRBP2, C10orf90, BOK, UFSP2, FBXL7,
PTPDC1, DYNC1I2P1, PHF19, AMD1, SESTD1, CNKSR3, PCGF5, FNBP1, GCSH, PLD1, SOX2-OT, C14orf93, LOC389033, PYCR2, ATG3, ABI3, EFCAB11, RNF114, STAMBP, FTCDNL1, SLC4A2, GAL3ST1, CCNI2, RRP1B, TMED7,
TMEM123, TMEM179B, IGSF11, CHP2, WDFY4, ELOVL1, ERLIN2, FLJ38668, HTRA1, RPSAP15, TRAM1L1, GATAD1, VAMP8, SEC22C, MRPS18B, KICS2, CLMN, KDM6A, KCNQ1OT1, CMC2, LAYN, GTF2F2, MGC16275, TCF12, SPRTN,
GRHPR, PLAAT4, PHAF1, TRPM6, CYP4F12, KLRC4, MND1, GLTP, ZFHX4, PLA2G4C, ALDOB, FAM217A, LOC100289058, ALG8, ARLN, GGTA1P, TSPAN8, PACC1, BAZ1A, BCAS1, IL1RAPL1, PLAU, HESX1, HEBP1, TMEM273,
ARAP2, FAM225A, S100A1, SLC35E3, ARHGAP17, SMAD9, SVIP, TLE4, TCEANC2, BCL10, L3MBTL1, BMI1, RFTN2, LST1, DNAJC1, ARHGEF10, SLC25A13, HAVCR2, C11orf71, MXI1, PGBD2, XPNPEP3, ZNF619, SNRPG, NIPAL4,
CLEC7A, COLGALT2, HSPA6, SLC12A2, OMD, MYO18A, CDK18, LDLRAD4, ENOPH1, WIPF1, IFI16, ZNF260, ANKRD40, IFT80, LANCL1, DISC1, ATOX1, AXDND1, ZNF577, CDIPTOSP, NKAIN2, PLAAT2, CIB1, IQGAP1, CPPED1,
FRMD5, SNX18, NKX2-2, DDO, TTLL4, CCDC150, AASS, OLIG2, RNF13, ABHD5, CSRP1, CLEC9A, SYPL1, NBR1, SAMD4B, ESF1, CCDC141, UACA, PTPRH, KRTAP20-3, SECISBP2L, CSF2RA, RSRP1, QDPR, SCRN3,
HSPA1B, TSBP1, ZNF565, PHF8, PNOC, PPP2R3B, HSDL2, RPS6, MTMR2, YPEL2, ANLN, USP31, TIMELESS, MARVELD3, CCT6B, DBI, TRIP6, CDKN1C, PIR, CHST14, LPCAT2, PXDC1, MGMT, NID2, RPLP0,
STYXL1, RNF181, TRADD, ATP5ME, CYP20A1, RAB9A, GJC2, GM2A, AGO3, LILRB4, THAP9, NEO1, NOTCH1, MVB12B, GIPC1, PHF5A, SPTLC2, TMEM134, MILR1, TMBIM1, FAM234A, METTL8, FLVCR1-DT, SELPLG, TBX19,
NXT2, MBOAT1, LILRB3, FAM13C, SPECC1, HAS3, FOXL2, TMCC3, DIMT1, MPST, SLFN5, ARHGAP11B, TMEM253, AAR2, HSD11B1, LY86, SLC39A11, SPATA6, GPM6B, UPB1, MYLK, ZCWPW1, CBFA2T2, ENPP2, HEPACAM,
RHOB, CENPQ, KCTD3, CREB3L2, RPS20, MTHFSD, ERICH4, KEAP1, RBM42, UGT8, MMS22L, LOC390705, MYO1D, ACY3, CCDC9B, SIRT2, ITGAX, PKD2, SELENOP, MARCKSL1, HMOX1, OTC, SLC35B2, KLHDC1, SERTAD4-AS1,
KRCC1, POMT2, SELENOS, C5orf15, RPS19, PHF10, SPOPL, GINM1, ITGAE, CCL2, CDK2AP1, ERI2, GLIDR, RNASET2, DPF2, CYBC1, TGDS, NOL8, CD44, OOEP, CNDP2, PSMC3IP, SSR4, INTS9, SMOX,
PLCL1, TJP1, DHODH, KIAA0930, CPD, SYK, GSN, SLC35A2, BIN1, BLOC1S1, EMC2, FMNL2, MYRF, DHRS1, NCAM1, DUS4L, NOC3L, GALC, GPR37L1, TET2, BAMBI, WASHC5, TAPT1, HIBCH, NUDT1,
FERMT1, TBXAS1, SLC45A3, FAM178B, DLL1, TRIM6, DOCK5, CLIC4, GHRH, SLC38A12, FCHO1, SLC12A9, ACAA1, DPH5, CMC4, ROM1, SOCS6, SP140L, PSME4, SNX9, SP110, TCP11L2, CD300C, PARP1, ZNF146,
CPT2, LOC729088, COXFA4L3, ADAMTS9, BIN2, SELENOF, PPP1R8, SASH1, PEX39, LILRB2, PGGHG, ATP6V1E2, SNX22, TNFSF14, SEPTIN10, GPD1, FNTA, PTK2, RPS29, CCDC159, TWSG1, SGCE, ARSI, PLXNB3, FEZ1,
ZHX2, MMAB, CENPB, RAB5B, CNDP1, LOC100287590, SLX4IP, GNAI3, TMCO1, ARHGAP19, WDR83OS, LPXN, C3, FMO5, SMARCAL1, DHRS4, HBEGF, TBCB, GUCD1, CCDC77, ZNF135, PLPP1, CKS1B, PRAM1, H2AX,
TIPARP, ARPC5, HLA-DMA, TCEA1, CKLF

Low expression (448):
YAF2 FSD1L ARIH1 CHMP3 CARM1 CAPRIN2 CMTR1 CLVS2 ADAMTS16 FAM78B ZNF668 MYH10 MARCHF9 BTBD6 MANSC1 ZBTB7C ZFTA UBAP2L SLC25A51P1 RIPOR1 NIPAL2 CAPN1 CEP126 LSAMP KLHL36
PIP5K1C ITGA4 SPATS2 FAM220A MAZ SPTBN2 VPS50 SDHAF4 PARD6A TRAPPC6B BBS7 URGCP RITA1 NFRKB ACVR1B LOC253842 CYP2C18 PPP1CA EEF1A2 PPP1R7 PTEN TSFM ATP5F1C LOC100133299 DMXL2
NUMB CCNP ZNF41 COPS8 NDUFAF6 KCNIP4 NEUROD2 MPP4 AVL9 INPP4A RAB3D ATL2 MED21 ACTR3B FOXI3 SGCG AP1S3 PVT1 RTN2 SCYL1 RIMS1 AAK1 MESP2 NLGN2 MRPS10
GMEB2 HAPSTR1 RBFOX2 BNIP1 SNAP91 UBE2O KIF5A LOC284441 PCDHA3 H4C11 TTC9C VPS4A CLPSL1 DMTN CERKL TAPBP ABCD2 CHIC1 ADD2 PSG3 SYT7 SNAP25 RTN4R ATP1A4 CSNK1G2
MRPS30 HNRNPLL SUMO1 GP1BB CDK5R1 MACO1 AIRIM TTC8 PIAS2 NUMBL TFE3 ERGIC1 PHF14 RASSF7 DENND6B CNST CHRNA1 LMTK3 SVIL ACSL6 GTF2H1 LRRC56 GABBR1 USP9Y ZNF773
FZD8 CKMT1B PCMT1 CADM3 LOC100130856 GNAZ CNTN1 GALNT5 BMP4 TRIM25 GLMN PHF23 NPTN STXBP1 PTMS KYAT3 XKR7 CAMSAP3 C1orf74 MARK4 REEP2 DMRT3 SMS B3GNT4 CIBAR1
MIEF2 PPP1R13B RAB11FIP2 TFR2 RAB3A NEURL3 UXS1 DSTN ARPC5L PGA3 NT5C3B ATG2B SETD5 KBTBD7 ATP1A3 GPN2 RNF6 TMEM132A SPTAN1 MPP7 RAP1GAP2 CCT8 GFOD2 KIF3B GOLGA2P7
TMX3 PI4KAP2 VPS33B CCDC43 KIF3C COL6A1 PGP APLP2 ANAPC7 LAMTOR3 UNC5CL FAM13A C1orf21 SLITRK3 RNF43 MYPOP PGAP4 DLGAP3 STXBP5 FH B4GALNT1 TMEM63C FAM171A2 ZFYVE27 TNPO2
GSTA2 ATP6V0C CAMTA2 CTBP1 RAB12 FLOT2 DDX41 CA9 MTUS2 MAGEE1 NOCT UBE3A UNC80 ARL2BP LGALSL FAM89B PLEKHG5 DYNC1LI1 VPS13A PPP1R16A IDH3G GPC1 ZNF876P ICA1 TCTN2
CYFIP2 GARS1 RAD51C BEND4 UGCG SHOC2 DOP1B ISY1 ATP8B2 LOC494141 RAB1A SEPHS2 MXRA7 SYBU RUSC1 SESN1 LINC00957 KIAA0513 MLLT11 GLB1L3 GK3 MACROD2 CHRNE CFAP184 SEPTIN3
B4GALT3 TBC1D22B VAMP2 POLR3A CAPN5 LPCAT1 FETUB HLF GAS2L1 LYSMD2 MAPK9 NRSN2 PINX1 AHDC1 MCF2L2 CELSR3 PKM NDRG3 TOP1P2 CCDC24 ACTR3C CLTB LCLAT1 LRFN3 DPY19L2P2
LIPJ SYT3 NIPSNAP1 ZNF541 LOC407835 ENTPD7 MTFMT CRCP NPEPPS TCTN3 RINL UBE2W SLC25A25 GRAMD1B SEMA6B DYRK1B TUBA8 OR6V1 FOXB2 MFHAS1 CNIH2 KCNJ4 ENO1 SCAMP5 KIFC2
MROH1 NAPA TRIO CLYBL TM2D2 KSR2 CADPS TMEM74 PGAM1P8 GRM6 DNAJA2 BDNF CDON SLC75A1 PCDHAC2 SSU72 OR7G2 GEMIN7 BRCC3 SPTBN4 GPS2 ACKR1 CLIP1 SMARCC2 ZNF239
PFN3 SLC25A12 CNNM1 IMPDH1 HDIP1 TBC1D30 TOP3B PITPNM3 JPH4 UBXN10 SCN8A PHTF1 SHROOM3 GPR21 SLC36A1 PTPA ALOX12B ZSCAN23 AUNIP RSL24D1 H4C12 TLE5 CLDN12 NCOA2 TRIM32
TRIM46 LRP8 TFAP2C H1-10 VPS25 RAD50 L1CAM ACTR10 SLC2A6 VPS8 AFG3L2 FRY GPI LRRN2 COMMD8 PURG CYP3A7 TPH2 LIN7A ATF2 FBXO44 ALDOA WDR37 PCDHB3 C5orf34
RMND1 SEC23A PHYHIP YARS1 TCF25 EXT1 UBE2B CCDC32 PREP SREBF2 SPTB NANS TACC2 DUX4L15 UBE2I IQSEC3P3 MAIP1 PPP3CB SCN10A ENO2 PCDHAC1 LOC100129321 DCAF6 VPS33A MATCAP2
IRAK1BP1 TRIT1 C12orf43 DUSP3 ARHGEF11 OR2M5 LPCAT4 PLAA SSX2IP PDHX SLC35E1 ACTL6B SLC7A8 INHA GRIK5 NOS1AP HCN1 ZNF771 NETO2 PITPNM1 PHOSPHO2 CNKSR2 STXBP5L PHLPP2 TBC1D25
QPCTL ROR2 TNFRSF25 LBX1 RSPH3 ZFAND5 LRRN4CL PACS1 ENTREP3 APEX1 FGF14 CNOT7 ITPR1 RGS7 EPN1 UBE2Q1 NIPA2 CDK10 GABRB3 PPP3R2 HSF2 TTC39C MPPED2
